# L-leucine binding

Organism: Homo sapiens
Source: Gene Ontology annotations
Aspect: molecular function
Evidence codes: IBA biological aspect of ancestor; IDA direct assay; IEA electronic annotation

Binding to L-leucine, 2-amino-4-methylpentanoic acid.

Genes annotated directly (7):
- SESN2 (sestrin 2): enables, IDA PMID:26449471; IDA PMID:26586190; IDA (part of cellular response to L-leucine) PMID:35114100; IDA PMID:36528027; 1 more
- UBR1 (ubiquitin protein ligase E3 component n-recognin 1): enables, IDA PMID:20298436; IEA
- GLUD1 (glutamate dehydrogenase 1): enables, IDA PMID:12742085; IEA
- UBR2 (ubiquitin protein ligase E3 component n-recognin 2): enables, IDA PMID:20298436; IEA
- SESN3 (sestrin 3): enables, IBA
- SESN1 (sestrin 1): enables, IDA PMID:26449471; IBA
- GLUD2 (glutamate dehydrogenase 2): enables, IDA PMID:12742085; IEA

Identifier: GO:0070728
Parent terms: is a amino acid binding; is a carboxylic acid binding; is a cation binding
